Organism: Homo sapiens
Source: miEAA, GO Annotations indirect mature

microRNAs (277):
hsa-let-7b-5p, hsa-miR-1-3p, hsa-miR-106b-5p, hsa-miR-10a-5p, hsa-miR-10b-5p, hsa-miR-122-5p, hsa-miR-1226-3p, hsa-miR-124-3p, hsa-miR-1247-3p, hsa-miR-1249-5p, hsa-miR-1250-3p, hsa-miR-125a-3p, hsa-miR-125a-5p, hsa-miR-128-1-5p, hsa-miR-128-2-5p, hsa-miR-129-5p, hsa-miR-1290, hsa-miR-1296-3p, hsa-miR-1304-3p, hsa-miR-1307-3p, hsa-miR-130b-5p, hsa-miR-140-5p, hsa-miR-142-3p, hsa-miR-143-5p, hsa-miR-1468-3p,
hsa-miR-149-5p, hsa-miR-150-5p, hsa-miR-153-3p, hsa-miR-153-5p, hsa-miR-155-5p, hsa-miR-15a-5p, hsa-miR-15b-5p, hsa-miR-16-5p, hsa-miR-17-5p, hsa-miR-1827, hsa-miR-183-3p, hsa-miR-186-3p, hsa-miR-186-5p, hsa-miR-18a-3p, hsa-miR-190a-3p, hsa-miR-1914-3p, hsa-miR-192-5p, hsa-miR-193a-3p, hsa-miR-193b-3p, hsa-miR-195-5p, hsa-miR-196a-5p, hsa-miR-196b-5p, hsa-miR-200c-3p, hsa-miR-203b-3p, hsa-miR-205-5p,
hsa-miR-20a-5p, hsa-miR-20b-5p, hsa-miR-214-5p, hsa-miR-215-5p, hsa-miR-216a-5p, hsa-miR-218-5p, hsa-miR-221-3p, hsa-miR-222-3p, hsa-miR-2276-3p, hsa-miR-23a-3p, hsa-miR-23a-5p, hsa-miR-23b-3p, hsa-miR-23b-5p, hsa-miR-24-3p, hsa-miR-2467-3p, hsa-miR-25-5p, hsa-miR-29a-3p, hsa-miR-29b-3p, hsa-miR-29c-3p, hsa-miR-30d-5p, hsa-miR-31-5p, hsa-miR-3119, hsa-miR-3127-5p, hsa-miR-3133, hsa-miR-3135b,
hsa-miR-3149, hsa-miR-3151-5p, hsa-miR-3165, hsa-miR-3167, hsa-miR-3184-5p, hsa-miR-3187-3p, hsa-miR-3190-5p, hsa-miR-3194-3p, hsa-miR-3201, hsa-miR-3202, hsa-miR-324-5p, hsa-miR-331-3p, hsa-miR-335-5p, hsa-miR-340-5p, hsa-miR-3606-3p, hsa-miR-3616-5p, hsa-miR-3652, hsa-miR-3663-5p, hsa-miR-3675-3p, hsa-miR-3680-3p, hsa-miR-371a-5p, hsa-miR-371b-5p, hsa-miR-372-5p, hsa-miR-373-5p, hsa-miR-378a-3p,
hsa-miR-378a-5p, hsa-miR-383-3p, hsa-miR-3918, hsa-miR-3934-5p, hsa-miR-3943, hsa-miR-3973, hsa-miR-421, hsa-miR-423-5p, hsa-miR-424-5p, hsa-miR-4255, hsa-miR-4279, hsa-miR-4284, hsa-miR-4318, hsa-miR-4430, hsa-miR-4433a-3p, hsa-miR-4433b-3p, hsa-miR-4434, hsa-miR-4435, hsa-miR-4447, hsa-miR-4452, hsa-miR-4472, hsa-miR-4477a, hsa-miR-448, hsa-miR-4481, hsa-miR-4484,
hsa-miR-4503, hsa-miR-450b-5p, hsa-miR-4511, hsa-miR-4516, hsa-miR-452-5p, hsa-miR-4520-3p, hsa-miR-4529-5p, hsa-miR-4531, hsa-miR-4533, hsa-miR-4635, hsa-miR-4638-5p, hsa-miR-4676-3p, hsa-miR-4680-5p, hsa-miR-4684-5p, hsa-miR-4693-5p, hsa-miR-4701-5p, hsa-miR-4729, hsa-miR-4745-5p, hsa-miR-4753-3p, hsa-miR-4755-3p, hsa-miR-4763-5p, hsa-miR-4766-5p, hsa-miR-4768-3p, hsa-miR-4768-5p, hsa-miR-4774-5p,
hsa-miR-4777-3p, hsa-miR-4790-3p, hsa-miR-4791, hsa-miR-4795-5p, hsa-miR-4802-3p, hsa-miR-484, hsa-miR-486-3p, hsa-miR-495-5p, hsa-miR-497-5p, hsa-miR-5001-3p, hsa-miR-5004-3p, hsa-miR-500a-3p, hsa-miR-501-3p, hsa-miR-5011-5p, hsa-miR-502-3p, hsa-miR-504-3p, hsa-miR-505-3p, hsa-miR-507, hsa-miR-5089-3p, hsa-miR-513a-3p, hsa-miR-513c-3p, hsa-miR-5194, hsa-miR-519d-3p, hsa-miR-520d-5p, hsa-miR-524-5p,
hsa-miR-539-5p, hsa-miR-548ae-3p, hsa-miR-548ah-3p, hsa-miR-548aj-3p, hsa-miR-548aj-5p, hsa-miR-548am-3p, hsa-miR-548an, hsa-miR-548aq-3p, hsa-miR-548av-5p, hsa-miR-548aw, hsa-miR-548c-3p, hsa-miR-548f-5p, hsa-miR-548g-5p, hsa-miR-548j-3p, hsa-miR-548k, hsa-miR-548s, hsa-miR-548x-3p, hsa-miR-548x-5p, hsa-miR-557, hsa-miR-5693, hsa-miR-5698, hsa-miR-5703, hsa-miR-573, hsa-miR-580-3p, hsa-miR-588,
hsa-miR-590-3p, hsa-miR-6079, hsa-miR-6131, hsa-miR-615-3p, hsa-miR-616-5p, hsa-miR-619-3p, hsa-miR-640, hsa-miR-6499-3p, hsa-miR-6507-5p, hsa-miR-651-3p, hsa-miR-6514-3p, hsa-miR-6515-5p, hsa-miR-658, hsa-miR-6738-5p, hsa-miR-6741-3p, hsa-miR-6747-3p, hsa-miR-6751-5p, hsa-miR-6752-5p, hsa-miR-6758-5p, hsa-miR-6759-3p, hsa-miR-6760-5p, hsa-miR-6768-3p, hsa-miR-6770-5p, hsa-miR-6771-3p, hsa-miR-6778-3p,
hsa-miR-6782-5p, hsa-miR-6790-3p, hsa-miR-6791-3p, hsa-miR-6792-5p, hsa-miR-6796-3p, hsa-miR-6797-5p, hsa-miR-6803-5p, hsa-miR-6811-3p, hsa-miR-6817-3p, hsa-miR-6821-3p, hsa-miR-6829-3p, hsa-miR-6833-3p, hsa-miR-6835-5p, hsa-miR-6836-3p, hsa-miR-6838-5p, hsa-miR-6842-5p, hsa-miR-6847-3p, hsa-miR-6847-5p, hsa-miR-6856-5p, hsa-miR-6873-3p, hsa-miR-6877-5p, hsa-miR-6880-5p, hsa-miR-6884-3p, hsa-miR-6890-3p, hsa-miR-6894-3p,
hsa-miR-7-5p, hsa-miR-7110-3p, hsa-miR-7110-5p, hsa-miR-7158-3p, hsa-miR-744-5p, hsa-miR-760, hsa-miR-764, hsa-miR-767-5p, hsa-miR-7847-3p, hsa-miR-7850-5p, hsa-miR-7851-3p, hsa-miR-7977, hsa-miR-8054, hsa-miR-8057, hsa-miR-8070, hsa-miR-8071, hsa-miR-876-5p, hsa-miR-892a, hsa-miR-892b, hsa-miR-892c-3p, hsa-miR-922, hsa-miR-92a-2-5p, hsa-miR-92a-3p, hsa-miR-92b-3p, hsa-miR-93-3p,
hsa-miR-93-5p, hsa-miR-98-5p

microRNA set: positive regulation of integrin-mediated signaling pathway (GO:2001046)
